IRF9 (interferon regulatory factor 9)
Homo sapiens, ChEA3 tissue library, other lower GI

Content: genes co-expressed with the factor in samples of this tissue

Co-expressed genes (300):
GGA3, POLG, FLII, ARHGEF1, PARVG, STAT6, MYO9B, MAN2C1, PARP10, ARHGAP9, C1S, CTTN, WDR1, A2M, CTSZ, AAMP, PSAP, CALCOCO1, TMBIM1, C4A, HLA-E, LENG8, BCL2L2, DENND4B, MTCH1,
ARHGDIB, PPP1R12C, OAS3, CD4, ARAP1, HLA-B, APOBR, MAU2, DDX39B, APH1A, MAN2B1, CORO1A, CDK9, CMTR1, DHX38, CTC-435M10.3, U2AF2, LTA, RAC2, RAB35, EHBP1L1, PLCB2, CTDSP2, COL18A1, MYD88,
TMC8, TYMP, RASAL3, HNRNPUL2-BSCL2, NFE2L1, ISY1-RAB43, CD247, MINK1, HLA-DPA1, KHNYN, ARHGAP4, SEC24C, STAT5B, MAFK, USF1, AKAP17A, HNRNPL, HLA-C, SNRNP70, TYK2, MICAL1, PBXIP1, USP19, CDK5RAP3, PFN1,
TPD52L2, TNS2, CHTF8, SIRPG, HNRNPF, TRPC4AP, BTN3A1, TPCN1, KLF13, DCAF8, NUCB1, DDX23, TRIP10, CCAR2, MLXIP, SRPRA, STAT2, CBX7, TBX21, GZMB, TBC1D10C, EIF3B, PKD1P1, SBNO2, SBF1,
DOK2, CTSB, ADCY3, SMG5, RUSF1, PGK1, CNOT12, CHMP4B, AP2M1, STAT5A, ARPC2, PRF1, SEMA4B, ILRUN, MAPK8IP3, RP11-1094M14.8, HCG4P11, NLRC5, PKD1, HDGF, BECN1, GRK2, SENP3, BTN2A1, SEPTIN5,
ARHGAP30, ANAPC2, PYGB, CYTH1, PHC2, C1QC, C3, DAB2IP, RRAGA, PFKL, ERGIC1, PLXND1, CLSTN3, HLA-A, MUS81, RPA1, IKBKB, MAP7D1, DAZAP2, RP11-1212A22.1, NRROS, BRD1, LPCAT1, NXF1, TREML1,
NPIPA1, SLC12A7, SLC25A28, CC2D1B, GRB2, HCLS1, C1R, C1QB, IL2RB, TRAF1, TUBGCP6, CSNK1G2, MLLT6, DLST, UBA7, TSPAN17, RP11-958N24.1, SUN1, SYNGAP1, ACAP3, IL10RA, ETS2, TSPOAP1, COTL1, SNED1,
TMEM176B, PTCRA, KDM5C, CDC42SE1, CSF1R, ATXN2L, PITRM1, STAT3, PLEKHG5, PLEC, ALDOA, SEPTIN8, RP1-300I2.2, WDR6, ZC3H7B, GTPBP2, PGGHG, COL6A2, STAB1, WAS, BTG2, TRAFD1, SLC39A7, SIN3B, UBASH3A,
AKAP8L, EPHB4, PEX5, EEF2, MAPK3, PTPRCAP, CD74, TXNDC5, TAF1C, TTC24, NDST2, TP53INP2, IP6K1, SUN2, TBC1D9B, SDHA, TRAPPC14, HLA-DRB1, DHX16, AC096582.9, CEP170B, ZAP70, TRAV2, RAPGEF1, SRF,
ANXA6, TRBC1, TMEM43, CDC25B, FOSL2, ENTPD6, MGAT1, BSDC1, LAPTM5, GNB1, IST1, CAP1, CCDC9, PFKM, RASGRP2, TOM1L2, NDRG1, ISCU, RPL7AP64, YWHAH, GIMAP1-GIMAP5, PCNX3, ADD1, CYFIP1, APMAP,
RXRB, RHOA, DGKZ, TAOK2, EIF4H, AKT1, SF1, TFE3, HES4, MBD1, MIB2, PTTG1IP, DIDO1, C1RL, RP11-434D2.10, VEGFA, WWP2, SHC1, GCN1, NIBAN2, TRIM26, MFN2, AC138969.4, PISD, PHYKPL,
GPSM3, RASSF5, MAST2, ENO1, NFKB1, PLEKHO2, ESYT1, GLUL, AC018755.16, HLA-DRB4, NBEAL2, WASH5P, PIEZO1, SDF4, TRBJ1-5, POLDIP3, CISH, PNMA1, TRAV8-2, RP11-343C2.11, MBTPS1, TMEM94, ADAM33, TRIM25, OPTN
